Organism: Candida albicans SC5314
Source: Gene Ontology annotations
Aspect: biological process
Evidence codes: IBA biological aspect of ancestor; IEA electronic annotation; IGI genetic interaction; IMP mutant phenotype

Genes annotated directly (2):
- VPS34 (phosphatidylinositol 3-kinase): acts upstream of or within, IMP PMID:11223944; IMP PMID:15632428
- SEC4 (Rab family GTPase): acts upstream of or within, IGI with SGD:S000001889 PMID:9639314

Genes annotated directly: acts upstream of or within, IEA (35):
- APL1
- APL2 (Apl2p)
- APM1 (Apm1p)
- BET5
- CAALFM_C100660CA (t-SNARE syntaxin)
- CAALFM_C102160WA (TRAPP subunit)
- CAALFM_C102510WA (uncharacterized protein)
- CAALFM_C107590CA (uncharacterized protein)
- CAALFM_C112920CA (uncharacterized protein)
- CAALFM_C113690CA (SNAP receptor)
- CAALFM_C307130WA (cornichon family protein)
- CAALFM_C406650WA (sorting nexin 1)
- CAALFM_C501880CA (uncharacterized protein)
- CAALFM_C504150CA (uncharacterized protein)
- CAALFM_C504860CA (uncharacterized protein)
- CAALFM_C602720CA (uncharacterized protein)
- CAALFM_C603520CA (uncharacterized protein)
- CAALFM_CR03960CA (uncharacterized protein)
- CCZ1
- CHC1 (clathrin heavy chain)
- CLC1 (Clc1p)
- NUF2 (kinetochore-associated Ndc80 complex subunit)
- PEP3 (tethering complex subunit)
- SEC21 (coatomer subunit gamma)
- SEC26 (coatomer subunit beta)
- SFT2 (Sft2p)
- SSO2 (syntaxin)
- TLG2 (Tlg2p)
- USO1 (Uso1p)
- VAM3 (SNAP receptor)
- VPS17 (retromer subunit)
- VPS3
- VPS9
- VTI1 (v-SNARE protein)
- YKT6 (palmitoyltransferase)

Genes annotated directly: acts upstream of or within, IEA | involved in, IBA (4):
CAALFM_C603300CA SEC1 VPS33 CAALFM_C111800CA

Genes annotated directly: involved in, IBA (16):
- CAALFM_C208340CA (uncharacterized protein)
- CAALFM_C307170CA (GTPase-activating protein)
- CAALFM_C109950CA (uncharacterized protein)
- GDI1 (Gdi1p)
- APS3 (Aps3p)
- ARF2 (Arf family GTPase)
- CAALFM_C602640CA (uncharacterized protein)
- CAALFM_C404280CA (uncharacterized protein)
- CAALFM_CR05310WA (uncharacterized protein)
- ARL1 (Arf family GTPase)
- VAM6
- ARF3 (Arf3p)
- ARF1 (Arf1p)
- TVP18 (Tvp18p)
- CAALFM_C208830WA (uncharacterized protein)
- CAALFM_C407240WA (uncharacterized protein)

Further genes annotated to more specific terms (174):
AGE2, AGE3, APL4, APL5, APM4, ARL3, BET2, BET4, BOI2, BRO1, BUD7, BZZ1, CAALFM_C100320WA, CAALFM_C102410CA, CAALFM_C104340CA, CAALFM_C105120WA, CAALFM_C105320CA, CAALFM_C108340CA, CAALFM_C108730WA, CAALFM_C109750WA, CAALFM_C110840CA, CAALFM_C111600WA, CAALFM_C111920WA, CAALFM_C112530CA, CAALFM_C200490WA,
CAALFM_C200870WA, CAALFM_C201340WA, CAALFM_C202000WA, CAALFM_C202410WA, CAALFM_C202800WA, CAALFM_C202840CA, CAALFM_C202870WA, CAALFM_C203340WA, CAALFM_C203410WA, CAALFM_C203800CA, CAALFM_C205290CA, CAALFM_C205800CA, CAALFM_C205850CA, CAALFM_C206620WA, CAALFM_C207810WA, CAALFM_C209680WA, CAALFM_C301720CA, CAALFM_C302080WA, CAALFM_C304780CA, CAALFM_C307350WA, CAALFM_C400410WA, CAALFM_C400590CA, CAALFM_C402670WA, CAALFM_C402920WA, CAALFM_C405160CA,
CAALFM_C405790WA, CAALFM_C406810CA, CAALFM_C500080CA, CAALFM_C502830WA, CAALFM_C503140CA, CAALFM_C600240CA, CAALFM_C600430CA, CAALFM_C602180WA, CAALFM_C602680WA, CAALFM_C700790WA, CAALFM_C701660CA, CAALFM_C701740CA, CAALFM_C703480WA, CAALFM_C703800WA, CAALFM_C703970CA, CAALFM_CR01080WA, CAALFM_CR01350CA, CAALFM_CR03130WA, CAALFM_CR03600CA, CAALFM_CR04410WA, CAALFM_CR05700CA, CAALFM_CR06520CA, CAALFM_CR07470WA, CAALFM_CR10390WA, CHS5,
CHS6, CHS7, CSH3, CSU57, CTA1, CTA3, DNF3, DOP1, DRS2, EMP24, EMP46, END3, ENT3, ERD1, ERP5, ERV25, ERV46, EXO70, EXO84, FGR32, GEA2, GGA2, GLO3, GYP8, HOF1,
HSE1, MON2, MYO5, NEO1, OBPA, OSH2, OSH3, PAN1, PEP1, PEP12, PEP7, PEP8, PGA10, PGA63, PIKA, PIKALPHA, RBT5, RCY1, RET2, RGD1, RIC1, RIM20, SAR1, SEC10, SEC12,
SEC13, SEC14, SEC15, SEC18, SEC20, SEC22, SEC23, SEC24, SEC27, SEC3, SEC34, SEC5, SEC6, SEC7, SEC8, SEC9, SFH5, SFT1, SNF7, SNX4, SRO77, SYN8, SYS1, TCA17, TIP1,
TIP20, TRS20, TRS33, UFE1, VPS15, VPS16, VPS2, VPS20, VPS22, VPS24, VPS27, VPS28, VPS35, VPS36, VPS4, VPS41, VPS51, VPS52, VPS53, VPS54, VPS8, YPT1, YPT31, YPT53

GO term: vesicle-mediated transport
A cellular transport process in which transported substances are moved in membrane-bounded vesicles; transported substances are enclosed in the vesicle lumen or located in the vesicle membrane. The process begins with a step that directs a substance to the forming vesicle, and includes vesicle budding and coating. Vesicles are then targeted to, and fuse with, an acceptor membrane.
Identifier: GO:0016192
Synonyms: vesicle transport; vesicular transport
Parent terms: is a transport; is a cellular process
Child terms with annotated genes: exocytosis (19); receptor-mediated endocytosis (12); vesicle budding from membrane (16); vesicle fusion (21); endosomal transport (59); vesicle cargo loading (6); SNARE complex disassembly (1); late endosome to vacuole transport (24); Golgi vesicle transport (123); multivesicular body sorting pathway (22); vesicle uncoating (1); vesicle-mediated transport to the plasma membrane (33)
